Organism: Mus musculus
Source: Gene Ontology annotations
Aspect: biological process
Evidence codes: IBA biological aspect of ancestor; IDA direct assay; IEA electronic annotation; IMP mutant phenotype; ISO sequence orthology

Genes annotated directly (8):
- Ctsc (cathepsin C): acts upstream of or within, IDA PMID:28251676
- Kcnn4 (potassium intermediate/small conductance calcium-activated channel, subfamily N, member 4): involved in, ISO
- Lrrk2 (leucine-rich repeat kinase 2): involved in, ISO; IEA
- Mmp8 (matrix metallopeptidase 8): acts upstream of, IMP (occurs in microglial cell; part of positive regulation of neuroinflammatory response) PMID:25049354; IMP (part of cellular response to lipopolysaccharide; part of positive regulation of neuroinflammatory response) PMID:25049354
- Stap1 (signal transducing adaptor family member 1): involved in, IMP PMID:19100238
- Tafa3 (TAFA chemokine like family member 3): acts upstream of or within, IDA (occurs in M2 macrophage) PMID:25595455 | involved in, IBA
- Trem2 (triggering receptor expressed on myeloid cells 2): involved in, IMP PMID:24990881; IMP PMID:25631124; IMP (occurs in cortex; occurs in CA1 field of hippocampus) PMID:29752066; IMP (occurs in cerebral cortex) PMID:30617257; 4 more
- Ttbk1 (tau tubulin kinase 1): involved in, ISO

GO term: positive regulation of microglial cell activation
Any process that activates or increases the frequency, rate or extent of microglial cell activation.
Identifier: GO:1903980
Synonyms: up regulation of microglial cell activation; up-regulation of microglial cell activation; upregulation of microglial cell activation
Parent terms: is a positive regulation of macrophage activation; is a positive regulation of neuroinflammatory response; is a regulation of microglial cell activation
Regulates: positively regulates microglial cell activation
